Organism: Rattus norvegicus
Source: Rat Genome Database disease ontology annotations
Evidence codes: ISO sequence orthology

Genes annotated directly (1):
- Samd9 (sterile alpha motif domain containing 9): ISO from OMIM; ISO from ClinVar PMID:16960814

Disease: MIRAGE Syndrome
A form of syndromic adrenal hypoplasia, characterized by myelodysplasia, infection, restriction of growth, adrenal hypoplasia, genital phenotypes, and enteropathy.
Identifier: DOID:9009218
Synonyms: MIRAGE; myelodysplasia, infection, restriction of growth, adrenal hypoplasia, genital phenotypes, and enteropathy
Parent terms: is a Addison's disease; is a bone marrow disease; is a Multiple Abnormalities
